adult locomotory behavior (GO:0008344)
Homo sapiens, miEAA, GO Annotations indirect mature

microRNAs (285):
hsa-miR-5692a, hsa-miR-519d-3p, hsa-miR-4510, hsa-miR-4718, hsa-miR-651-3p, hsa-miR-133a-5p, hsa-miR-3924, hsa-miR-9-5p, hsa-miR-500a-5p, hsa-miR-19a-3p, hsa-miR-616-3p, hsa-miR-3065-3p, hsa-miR-1912-3p, hsa-miR-4755-3p, hsa-miR-196a-5p, hsa-miR-151a-3p, hsa-miR-17-5p, hsa-miR-4719, hsa-miR-335-5p, hsa-miR-99b-3p, hsa-miR-571, hsa-miR-6127, hsa-miR-197-5p, hsa-miR-3606-5p, hsa-miR-186-5p,
hsa-miR-4668-5p, hsa-miR-5696, hsa-miR-2116-5p, hsa-miR-10a-5p, hsa-miR-1250-3p, hsa-miR-148b-3p, hsa-miR-567, hsa-miR-215-5p, hsa-miR-5011-5p, hsa-miR-8085, hsa-miR-4643, hsa-miR-200a-3p, hsa-miR-8485, hsa-miR-136-5p, hsa-miR-551b-5p, hsa-miR-3129-3p, hsa-miR-3124-3p, hsa-miR-3680-3p, hsa-miR-16-5p, hsa-miR-4768-5p, hsa-miR-451b, hsa-miR-4701-5p, hsa-miR-424-5p, hsa-miR-339-5p, hsa-miR-6731-5p,
hsa-miR-600, hsa-miR-324-3p, hsa-miR-3672, hsa-miR-4672, hsa-miR-655-3p, hsa-miR-885-5p, hsa-miR-26a-5p, hsa-miR-548t-5p, hsa-miR-6781-5p, hsa-miR-4495, hsa-miR-451a, hsa-miR-3671, hsa-miR-557, hsa-miR-6881-3p, hsa-miR-6818-5p, hsa-miR-455-3p, hsa-miR-92b-3p, hsa-miR-6736-3p, hsa-miR-607, hsa-miR-548az-5p, hsa-miR-4999-5p, hsa-miR-140-3p, hsa-miR-4484, hsa-miR-499b-5p, hsa-miR-26b-5p,
hsa-miR-664b-3p, hsa-miR-4499, hsa-miR-7111-3p, hsa-miR-129-5p, hsa-miR-23a-3p, hsa-miR-1185-2-3p, hsa-miR-548ad-3p, hsa-miR-302b-5p, hsa-miR-296-3p, hsa-miR-6133, hsa-miR-187-3p, hsa-miR-5193, hsa-miR-760, hsa-let-7g-3p, hsa-let-7a-2-3p, hsa-miR-340-5p, hsa-miR-548aw, hsa-miR-1238-3p, hsa-miR-4704-5p, hsa-let-7d-5p, hsa-miR-6760-5p, hsa-miR-3620-3p, hsa-miR-32-5p, hsa-miR-6864-3p, hsa-miR-548f-5p,
hsa-miR-4742-3p, hsa-miR-6130, hsa-miR-766-3p, hsa-miR-574-5p, hsa-miR-6129, hsa-miR-20a-5p, hsa-miR-1537-5p, hsa-miR-153-3p, hsa-miR-4304, hsa-miR-3120-3p, hsa-miR-1295b-5p, hsa-miR-410-3p, hsa-miR-6771-3p, hsa-miR-2116-3p, hsa-miR-6809-5p, hsa-miR-548e-5p, hsa-miR-484, hsa-miR-6749-3p, hsa-miR-106a-5p, hsa-miR-409-3p, hsa-miR-5093, hsa-miR-1277-5p, hsa-miR-362-3p, hsa-miR-6504-3p, hsa-miR-19b-3p,
hsa-miR-944, hsa-miR-483-5p, hsa-miR-7853-5p, hsa-miR-4255, hsa-miR-185-5p, hsa-miR-4528, hsa-miR-4789-3p, hsa-miR-548ar-3p, hsa-miR-548aj-5p, hsa-miR-548g-5p, hsa-miR-100-5p, hsa-let-7b-5p, hsa-miR-124-3p, hsa-miR-320a-3p, hsa-miR-1290, hsa-miR-324-5p, hsa-miR-3167, hsa-miR-4306, hsa-miR-6502-3p, hsa-miR-297, hsa-miR-199a-3p, hsa-miR-4786-5p, hsa-miR-630, hsa-miR-96-5p, hsa-miR-7-5p,
hsa-miR-15a-5p, hsa-miR-5582-3p, hsa-miR-338-3p, hsa-miR-195-5p, hsa-miR-548an, hsa-miR-193b-3p, hsa-miR-4698, hsa-miR-193b-5p, hsa-miR-6766-3p, hsa-miR-6873-3p, hsa-miR-144-3p, hsa-miR-424-3p, hsa-miR-450a-1-3p, hsa-miR-548e-3p, hsa-miR-4283, hsa-miR-6833-3p, hsa-miR-1298-5p, hsa-miR-876-5p, hsa-miR-128-3p, hsa-miR-548a-3p, hsa-miR-588, hsa-miR-302d-5p, hsa-miR-6073, hsa-miR-3688-3p, hsa-miR-222-3p,
hsa-miR-93-5p, hsa-miR-3646, hsa-miR-548s, hsa-miR-33a-3p, hsa-miR-483-3p, hsa-miR-7112-5p, hsa-miR-7110-3p, hsa-miR-375-3p, hsa-miR-29a-5p, hsa-miR-6732-3p, hsa-miR-6792-3p, hsa-miR-423-3p, hsa-miR-1276, hsa-miR-532-3p, hsa-miR-181a-5p, hsa-miR-448, hsa-miR-106b-5p, hsa-miR-466, hsa-miR-192-5p, hsa-miR-22-5p, hsa-miR-190a-3p, hsa-miR-4311, hsa-miR-5004-3p, hsa-miR-4435, hsa-miR-3149,
hsa-miR-130a-3p, hsa-miR-522-3p, hsa-miR-3941, hsa-miR-4724-5p, hsa-miR-4660, hsa-miR-6791-3p, hsa-miR-1260b, hsa-miR-508-3p, hsa-miR-18a-5p, hsa-miR-4301, hsa-miR-1468-3p, hsa-miR-5584-5p, hsa-miR-369-3p, hsa-miR-4709-3p, hsa-miR-7151-3p, hsa-miR-4282, hsa-miR-4445-5p, hsa-miR-6871-3p, hsa-miR-6838-5p, hsa-miR-1229-5p, hsa-miR-548x-5p, hsa-miR-568, hsa-miR-4268, hsa-miR-3132, hsa-miR-548f-3p,
hsa-miR-670-3p, hsa-miR-105-5p, hsa-miR-20b-5p, hsa-miR-15b-5p, hsa-miR-545-5p, hsa-miR-374c-5p, hsa-miR-583, hsa-miR-3156-3p, hsa-miR-4691-5p, hsa-let-7a-5p, hsa-miR-450b-5p, hsa-miR-6780a-3p, hsa-miR-6817-3p, hsa-miR-1185-1-3p, hsa-miR-6873-5p, hsa-miR-6829-3p, hsa-miR-99a-3p, hsa-miR-548u, hsa-miR-603, hsa-miR-4644, hsa-miR-3908, hsa-miR-3618, hsa-miR-10b-5p, hsa-miR-1303, hsa-miR-490-5p,
hsa-miR-335-3p, hsa-miR-8066, hsa-miR-298, hsa-miR-548az-3p, hsa-miR-6867-5p, hsa-miR-8087, hsa-miR-328-3p, hsa-miR-224-3p, hsa-miR-3920, hsa-miR-3918, hsa-miR-1178-3p, hsa-miR-4700-3p, hsa-miR-92a-3p, hsa-miR-7161-5p, hsa-miR-520c-3p, hsa-miR-507, hsa-miR-4530, hsa-miR-579-3p, hsa-miR-329-3p, hsa-miR-3187-3p, hsa-miR-4696, hsa-miR-142-3p, hsa-miR-497-5p, hsa-miR-6728-3p, hsa-miR-149-5p,
hsa-miR-4307, hsa-miR-4782-3p, hsa-miR-4708-3p, hsa-miR-99a-5p, hsa-miR-101-3p, hsa-miR-3662, hsa-miR-6716-5p, hsa-miR-5583-5p, hsa-miR-30e-5p, hsa-miR-219a-5p
